# BANP

Organism: Homo sapiens
Source: Enrichr library BioPlex 2017
Set type: proteins that physically interact with the named protein or belong to its complex
Resource: http://bioplex.hms.harvard.edu/

Genes (15):
- AHCYL2 (adenosylhomocysteinase like 2)
- BFSP2 (beaded filament structural protein 2)
- CPSF4L (cleavage and polyadenylation specific factor 4 like)
- FLCN (folliculin)
- GDF10 (growth differentiation factor 10)
- HEXIM2 (HEXIM P-TEFb complex subunit 2)
- OLFM2 (olfactomedin 2)
- PDHB (pyruvate dehydrogenase E1 subunit beta)
- PFDN4 (prefoldin subunit 4)
- SGF29 (SAGA complex associated factor 29)
- TMEM25 (transmembrane protein 25)
- TRIM11 (tripartite motif containing 11)
- TROAP (trophinin associated protein)
- VMAC (vimentin type intermediate filament associated coiled-coil protein)
- WASHC3 (WASH complex subunit 3)
